Organism: Escherichia coli K-12
Source: Gene Ontology annotations
Aspect: molecular function
Further genes annotated only to more specific terms: 318
Evidence codes: IBA biological aspect of ancestor; IDA direct assay; IEA electronic annotation

Genes annotated directly (6):
- cusB (copper/silver export system membrane fusion protein): enables, IDA PMID:17893146; IDA PMID:18847219; IBA
- cusF (copper/silver export system periplasmic binding protein): enables, IDA PMID:16964970; IDA PMID:17893365; IDA PMID:18847219
- nikA (Ni(2(+)) ABC transporter periplasmic binding protein): enables, IDA PMID:7867647
- recQ (ATP-dependent DNA helicase RecQ): enables, IDA PMID:2164680
- yjiA (P-loop guanosine triphosphatase YjiA): enables, IDA PMID:24449932
- ypdF (aminopeptidase YpdF): enables, IDA PMID:30536999

Genes annotated directly: enables, IEA (4):
mntR, feoA, sodB, fucA

GO term: transition metal ion binding
Binding to a transition metal ions; a transition metal is an element whose atom has an incomplete d-subshell of extranuclear electrons, or which gives rise to a cation or cations with an incomplete d-subshell. Transition metals often have more than one valency state. Biologically relevant transition metals include vanadium, manganese, iron, copper, cobalt, nickel, molybdenum and silver.
Identifier: GO:0046914
Parent terms: is a metal ion binding
Child terms with annotated genes: iron ion binding (78); copper ion binding (19); zinc ion binding (166); nickel cation binding (18); manganese ion binding (59); molybdenum ion binding (13); cadmium ion binding (2); cobalt ion binding (11)
